Organism: Homo sapiens
Source: miEAA, NPInter mature

microRNAs (3):
- hsa-miR-330-3p
- hsa-miR-433-3p
- hsa-miR-6835-3p

microRNA set: BBS7
